PMC4388387-pone.0122333.s002.xls-common WTG Up 12h-Unnamed 1
Homo sapiens, Enrichr library Rummagene signatures

Study: PMC4388387
Set type: gene sets mined from supplementary tables of open-access papers
Resource: https://rummagene.com/

Labelled up (28):
AXIN2, PCSK6, FAM171B, EVA1C, BMP7, APCDD1, BMP4, ZNF703, LPAR1, STRA6, PTGER2, NKD1, IGFL2, MAP2, TFPI2, TMEM64, SNTB1, KRTAP3-1, FYN, IGFL3, DDIT4L, KRT23, ANKRD1, RNF43, ZNRF3,
SBSPON, CYP24A1, IGFL4
